Organism: Rattus norvegicus
Source: miEAA, GO Annotations indirect mature

microRNAs (9):
rno-miR-132-3p, rno-miR-144-3p, rno-miR-21-3p, rno-miR-21-5p, rno-miR-212-3p, rno-miR-216a-5p, rno-miR-26a-5p, rno-miR-26b-5p, rno-miR-351-5p

microRNA set: negative regulation of organ growth (GO:0046621)
